Unilateral agenesis of kidney
Homo sapiens, Enrichr library DisGeNET

Set type: genes associated with a disease
Resource: https://www.disgenet.org

Genes (40):
PHC1, WDR62, CEP152, PROKR2, GATA3, SERPINA4, SF3B4, FRAS1, XRCC4, MFSD2A, CEP63, ANOS1, PYCR2, DSTYK, STIL, RET, MSC, ANKLE2, TBX1, UPK3A, MCPH1, ASPM, CIT, SASS6, FREM1,
BMP4, FREM2, PTPN11, FGFR3, TAF13, KIF14, ACE, CDK5RAP2, GREB1L, FGFR1, CDK6, CEP135, KNL1, CPAP, MBTPS2
